Organism: Homo sapiens
Source: Harmonizome dataset TISSUES Text-mining Tissue Protein Expression Evidence Scores
Set type: tissue
Association: protein-tissue associations from automated text-mining of biomedical literature
Measurement: association by text-mining

Genes (382):
OTP, ISG15, PGF, OXTR, CSH1, CSH2, CHRFAM7A, ISG20, IFI30, SLC7A2, ASCL2, RSAD2, ETS2, TM2D3, IFNA1, SLC1A4, IGF1, IGFBP1, KNL1, SLC7A1, SLC5A1, PGR, ZSWIM4, SLC38A11, IGF2,
AKR1C3, WNT7A, RTP4, KHDC3L, CDKN1C, HOXA10, LGMN, PTGES, CBR1, GPI, PLET1, IGF2R, HSPE1, PTGS2, NLRP7, SLC7A8, AFP, PRL, TSPAN10, SLC7A3, NXPH3, SAMD9, HERC6, IDO1, SLC25A1,
IRF1, CDX2, ZNFX1, AGMAT, SLC38A7, PEG10, ITGB5, IGFBP2, FGF10, ESR1, UNK, EPSTI1, TNPO1, FGF7, GALNT17, PTGER2, EIF4EBP1, IFI27, DTX3L, ODC1, MX2, SLC38A6, GFPT1, SPP1, IRF2,
ZIC2, RPS6, CTSL, EHMT2, PRR15, LIFR, GH1, PEG3, FBXL7, IFNA17, PSG8, FLT1, MX1, ACSS3, INS, IGFBP3, SGCE, DLK1, IFNAR1, CSTL1, PTGS1, ELF5, BST2, IFITM3, F2RL2,
STAT2, MTOR, IFNG, IL1RAP, SLC2A3, MSMP, TRIP12, VEGFA, GNRH1, WDR20, GRB10, TGFB1, IFNAR2, IRF9, TGFB3, ITGA8, LEP, SYCP3, PAEP, SLC7A6, TINAGL1, FOLR2, PHLDA2, SIX3, GATA2,
MEP1B, EIF4EBP3, AKR1B1, AHNAK, CHIC2, TMSB10, PTGFR, SLC2A1, CST6, RNASE6, SLC1A1, TF, SLC43A2, CRIPTO, FOLR1, ERRFI1, ACTG1, FRS3, STAT1, SLC36A2, TGFB2, RPS4X, KLK1, PIBF1, NMI,
GCM1, SAT1, NCDN, CSF2, ACTB, SLC2A4, MAPKAP1, ALB, STC1, DPEP2, MRPL49, IFNK, SLC71A1, IFNA21, BPTF, SLPI, LIMS2, SLCO2A1, BRS3, CYP2B6, ITIH2, FGFR2, NMBR, ITGAV, RUNX1,
RPL9, CTNNA1, PRSS23, MUC1, DNMT3L, HIF1A, AGRN, SAMSN1, XAF1, CST3, HAND1, SGPP1, SERBP1, YARS1, GCH1, PLPP6, NDUFA12, AZIN1, B2M, IL2RG, S100G, PMS1, IL1B, ENPP2, TIMP2,
PRODH, SLC1A5, STAR, ESR2, WNT5A, IFIT1, SOX15, HSD11B1, HLA-B, PUM1, CYP19A1, GNLY, FN1, SRGAP2, CTSS, CSF1, HSD17B6, NCAM1, ACSM2A, SERPINA4, PRNT, NPNT, C11orf58, DLX3, SLC24A4,
POSTN, EIF4E, ACP3, SLC7A5, SCARA5, RXFP1, GBP2, HPGD, CD4, JUN, SNRPN, DDB1, CD55, LEPR, FGFR4, SCGB1A1, SFMBT1, FGF4, IFI44, FOXP3, INSL4, LPAR3, TDO2, BCO1, IL2,
RBP2, FGF2, AR, GUCA2B, SLC6A14, FGF1, CGB7, KLF8, CGB5, DIO3, ABCD2, SLC30A1, PRF1, CGB3, CGB8, FGFR1, EIF4EBP2, IFITM2, RUNX1T1, KIF2C, ASAP1, DMRTA1, FGFRL1, MMP2, SELENOH,
BMP4, ETV2, ZNF35, NR2F2, IFNA2, IFNE, IFITM1, HLA-A, HSD3B1, SLC15A3, DENND2B, EGFR, SOD2, CLDN14, ADAMTS1, SLC5A11, AURKAIP1, MLH3, SERPINB6, ARNT, SRGAP3, FOS, SLC7A7, MTR, CCN2,
TUBB2A, KRT18, MSX2, HBEGF, SLC16A8, CASP3, GNAI2, LPAR4, RAG2, MAPK9, MTF1, PLXNA2, GPX1, PGRMC1, GABRA1, NOS1, CTNNA3, PTGIS, KCNQ1, CXCL10, TGFBR2, RAD23B, EOMES, AHCY, CACYBP,
SLC7A9, PRLR, FOXP2, PGK1, RCN1, COL3A1, WNT11, ITGB1, ITGA4, KLK14, NODAL, IGF1R, PCLAF, SMAD2, SH3GL1, PLA2G1B, TRPV6, TSPO, SLC12A2, RPTOR, ITGB3, SERPING1, BUB3, SLC38A4, SON,
UBA52, TNFRSF9, TUBB, SLC7A4, LPAR1, USP18, GPX5, AMOT, S100A6, PROS1, MUC13, GPX4, DKK1, CHN2, HLA-DRB4, CTSZ, TXN, ESX1, PNP, UNG, IFIH1, TBC1D1, CYP1A1, UBR1, PPP1R14A,
PLAGL1, LCMT2, GDI2, FGFBP1, INHBB, WNT16, PPIG

Set: conceptus
A fertilized egg, embryo, or fetus. (BRENDA Tissue and Enzyme Source Ontology, BTO_0003834)
